Phenotype: resistance to chemicals: increased (carnosine)
Species: Saccharomyces cerevisiae S288C
Database: Saccharomyces Genome Database phenotype annotations
Parent terms: is a resistance to chemicals: increased

Genes whose perturbation gives this phenotype (7):
- GPA2 (guanine nucleotide-binding protein subunit alpha): null, classical genetics, mutant is relatively resistant to L-carnosine-induced cell death compared to wild type PMID:22984600
- GPR1 (Gpr1p): null, classical genetics, mutant is relatively resistant to L-carnosine-induced cell death compared to wild type PMID:22984600
- HXK2 (hexokinase 2): null, classical genetics, mutant is relatively resistant to L-carnosine-induced cell death compared to wild type PMID:22984600
- RPL31A (60S ribosomal protein eL31 RPL31A): null, classical genetics, mutant is relatively resistant to L-carnosine-induced cell death compared to wild type PMID:22984600
- SCH9 (serine/threonine protein kinase SCH9): null, classical genetics, mutant is relatively resistant to L-carnosine-induced cell death compared to wild type PMID:22984600
- TOR1 (phosphatidylinositol kinase-related protein kinase TOR1): null, classical genetics, mutant is relatively resistant to L-carnosine-induced cell death compared to wild type PMID:22984600
- TPK1 (cAMP-dependent protein kinase catalytic subunit TPK1): null, classical genetics, mutant is relatively resistant to L-carnosine-induced cell death compared to wild type PMID:22984600
